GO term: tRNA threonylcarbamoyladenosine dehydratase activity
Species: Schizosaccharomyces pombe
Database: Gene Ontology annotations
Description: Catalysis of the ATP-dependent dehydration of t6A to form cyclic t6A.
Identifier: GO:0061503
Parent terms: is a hydro-lyase activity; is a catalytic activity, acting on a tRNA
Aspect: molecular function
Evidence codes: IBA biological aspect of ancestor

Genes annotated directly (1):
- tcd1 (Moeb/ThiF domain-containing protein): enables, IBA
